Set: head ganglion
Species: Caenorhabditis elegans
Database: WormEnrichr library Anatomy AutoRIF Predicted zscore
Set type: genes predicted for the term from their co-expression with genes already linked to it

Genes (200):
aat-5, abts-3, acr-15, acy-1, acy-2, aex-3, aexr-3, amt-3, apt-9, arcp-1, avr-14, bug-1, C03H5.6, C06E7.2, C26D10.6, cab-1, cah-2, cah-6, cal-4, ccb-1, cdka-1, ceh-18, cest-19, cha-1, cho-1,
ckr-2, clh-2, clip-1, cpna-5, cutl-15, daf-37, dgk-1, dgk-5, DH11.5, dmsr-1, dmsr-8, dop-2, dop-5, drn-1, dyc-1, dyn-1, eat-4, egl-19, egl-21, egl-8, exc-7, exp-2, F10E7.9, F20D6.8, F21D12.3,
F28E10.1, F32B5.7, F54E4.3, F54G2.1, flp-1, flp-14, flp-18, flp-9, frm-3, frm-8, frpr-9, gar-1, gar-2, gbb-1, gbb-2, glc-3, glr-1, glr-5, gnrr-4, gpa-7, gpcp-1, H01G02.3, H10E21.5, H11E01.3, ida-1,
ilcr-1, inx-1, jip-1, jnk-1, jph-1, K02F2.5, K05F1.6, K09E4.4, kcc-2, kcnl-1, kin-1, kin-2, kin-29, klp-4, kvs-3, lec-3, lev-10, lgc-39, lgc-56, lgc-58, lge-1, lim-9, lron-14, madd-4, marc-5,
mec-1, mec-18, mfsd-6, mgl-3, mpz-1, nanp-1, nca-2, ncx-4, nep-11, nep-21, nep-26, nhr-1, nlp-13, nlp-14, nlp-18, nlp-99, npr-16, npr-2, npr-3, npr-7, nrsn-1, nrx-1, nssp-60, nssp-70, pde-1,
pde-4, pdf-1, pdfr-1, pghm-1, pitp-1, plc-1, pll-1, prhg-1, ptl-1, qui-1, rab-3, rbf-1, rga-6, rgs-6, rhgf-1, rimb-1, rpy-1, sad-1, saeg-1, sbt-1, seb-3, shl-1, sipa-1, slo-1, slo-2,
sng-1, snt-1, snt-4, sol-1, srsy-2, sto-6, sul-2, syd-1, T12A7.2, T13H5.1, T28D6.4, T28D6.5, tag-180, tax-6, tbc-16, tmc-1, tom-1, tpa-1, tpan-1, trk-1, twk-17, twnk-1, tyra-3, ubc-17, unc-1,
unc-10, unc-103, unc-104, unc-13, unc-14, unc-17, unc-18, unc-2, unc-25, unc-36, unc-41, unc-43, unc-49, unc-58, unc-7, unc-77, unc-79, unc-80, unc-9, VM106R.1, W05H12.1, Y73F8A.5, Y9C2UA.1, ZC581.9, ZK265.7
